tracheal outgrowth, open tracheal system
Drosophila melanogaster, Gene Ontology annotations

The projection of branches of an open tracheal system towards their target tissues. An example of this is found in Drosophila melanogaster.

Identifier: GO:0007426
Parent terms: is a tube morphogenesis; part of open tracheal system development
Aspect: biological process
Evidence codes: IEA electronic annotation; IGI genetic interaction; IMP mutant phenotype

Genes annotated directly (17):
- btl (breathless): involved in, IMP PMID:12015974
- cnk (connector enhancer of ksr): involved in, IMP PMID:16326394
- drk (downstream of receptor kinase): involved in, IMP PMID:16326394
- Egfr (Epidermal growth factor receptor): involved in, IMP PMID:16326394
- grh (grainy head): involved in, IMP PMID:12466193
- ksr (kinase suppressor of ras): involved in, IMP PMID:16326394
- lolal (lola like): involved in, IMP PMID:18585700
- Mmp2 (Matrix metalloproteinase 2): involved in, IMP PMID:19751719
- Rac1 (Rac1): involved in, IGI with Rac2 PMID:12588856; IEA
- Rac2 (Rac2): involved in, IGI with Rac1 PMID:12588856; IEA
- Ras85D (Ras oncogene at 85D): involved in, IMP PMID:16326394
- rib (ribbon): involved in, IMP PMID:18585700
- Shc (SHC-adaptor protein): involved in, IMP PMID:16326394
- Sos (Son of sevenless): involved in, IMP PMID:16326394
- stumps (stumps): involved in, IMP PMID:16326394
- Timp (Tissue inhibitor of metalloproteases): involved in, IMP PMID:19751719
- ttk (tramtrack): involved in, IMP PMID:17881489
